microRNA set: mir-3198
Organism: Homo sapiens
Source: miEAA, miRBase Family precursor

microRNAs (2):
- hsa-mir-3198-1
- hsa-mir-3198-2
